Organism: Mus musculus
Source: Mouse Genome Informatics, Mammalian Phenotype annotations of single-gene genotypes

Genes whose perturbation gives this phenotype (1):
- Pax9 (paired box 9): Pax9<tm1Hpt>/Pax9<tm1Hpt> PMID:16236760; Pax9<tm1Hpt>/Pax9<tm1Rbal> PMID:16236760

Further genes annotated to more specific terms (44):
- Acvr2a (activin receptor IIA)
- am3
- Amelx (amelogenin, X-linked)
- B9d2 (B9 protein domain 2)
- Bcorl1 (BCL6 co-repressor-like 1)
- Bmp7 (bone morphogenetic protein 7)
- Cdon (cell adhesion associated, oncogene regulated)
- Csf1 (colony stimulating factor 1 (macrophage))
- Disp1 (dispatched RND transporter family member 1)
- Dmp1 (dentin matrix protein 1)
- Eda (ectodysplasin-A)
- Edar (ectodysplasin-A receptor)
- Edaradd (EDAR associated via death domain)
- Evc2 (EvC ciliary complex subunit 2)
- Fgfr2 (fibroblast growth factor receptor 2)
- Fos (Fos proto-oncogene, AP-1 transcription factor subunit)
- Fst (follistatin)
- Fuz (fuzzy planar cell polarity protein)
- Gli2 (GLI-Kruppel family member GLI2)
- Inhba (inhibin beta-A)
- It (irregular teeth)
- Lef1 (lymphoid enhancer binding factor 1)
- Lrp6 (low density lipoprotein receptor-related protein 6)
- Lrrk1 (leucine-rich repeat kinase 1)
- Morc2a (microrchidia 2A)
- Msx1 (msh homeobox 1)
- Myzap (myocardial zonula adherens protein)
- Nfic (nuclear factor I/C)
- Nkx2-3 (NK2 homeobox 3)
- Npepps (aminopeptidase puromycin sensitive)
- Ostm1 (osteopetrosis associated transmembrane protein 1)
- pc (phocomelic)
- Satb2 (special AT-rich sequence binding protein 2)
- Slc6a3 (solute carrier family 6 (neurotransmitter transporter, dopamine), member 3)
- Snx10 (sorting nexin 10)
- Src (src proto-oncogene, non-receptor tyrosine kinase)
- Tbx1 (T-box 1)
- Tcirg1 (T cell, immune regulator 1, ATPase, H+ transporting, lysosomal V0 protein A3)
- Tnfrsf11a (tumor necrosis factor receptor superfamily, member 11a, NFKB activator)
- Traf6 (TNF receptor-associated factor 6)
- Trp63 (transformation related protein 63)
- Vegfa (vascular endothelial growth factor A)
- Wnt10a (WNT family member 10A)
- Zzef1 (zinc finger, ZZ-type with EF hand domain 1)

Phenotype: decreased tooth number
reduction in the number of the bony structures of the upper and lower jaws used in mastication
Identifier: MP:0030608
Synonyms: missing teeth; reduced number of teeth; reduced tooth number
Parent terms: is a abnormal tooth number
Child terms with annotated genes: decreased molar number (15); decreased incisor number (26); absent teeth (16)
